Organism: Drosophila melanogaster
Source: Alliance of Genome Resources disease annotations
Evidence codes: IEA electronic annotation

Associated genes (2):
- kirre (kin of irre): implicated via orthology, IEA based on KIRREL1 (Hsa)
- rst (roughest): implicated via orthology, IEA based on KIRREL1 (Hsa)

Disease: nephrotic syndrome type 23
A familial nephrotic syndrome characterized by onset of proteinuria in the first or second decade of life, mesangial hypercellularity, focal segmental glomerulosclerosis, and effacement of podocyte foot processes that has material basis in homozygous or compound heterozygous mutation in the KIRREL1 gene on chromosome 1q23.1.
Identifier: DOID:0112266
Synonyms: KIRREL1-RELATED CONDITION; NPHS23
Parent terms: is a autosomal recessive disease; is a familial nephrotic syndrome
